Organism: Homo sapiens
Source: Enrichr library Virus-Host PPI P-HIPSTer 2020
Set type: human proteins that interact, or are predicted to interact, with a virus or viral protein
Resource: http://phipster.org/

Genes (9):
ATM, BRCA1, CD8A, EP300, GRB2, ITGA4, SRC, STAT1, STAT3

Gene set: Coxsackievirus A12 3C protein
